mitotic recombination (GO:0006312)
Caenorhabditis elegans, WormEnrichr library GO Biological Process GeneRIF Predicted zscore

Set type: genes predicted for the term from their co-expression with genes already linked to it

Genes (200):
duo-1, rtel-1, tbcd-1, mip-1, mcm-10, nop-1, hrpk-2, wdr-5.3, rsa-2, tim-1, rrf-3, npp-14, F25G6.9, cye-1, smc-4, sqv-5, fcd-2, nemp-1, xpf-1, orc-4, W06B4.1, C32D5.10, apc-17, hcp-1, mcm-4,
pig-1, zyg-9, Y53F4B.9, pqn-59, zyg-12, npp-21, Y48G1C.8, npp-8, citk-2, msh-6, mip-2, smc-5, zwl-1, ari-1.4, bltp-2, M116.5, Y119C1A.1, duo-3, gldr-2, gld-3, mes-4, F54E12.2, egg-3, nmy-2, tbc-2,
eri-1, spd-5, wee-1.3, nefr-1, snpc-1.2, such-1, dog-1, pash-1, him-17, T07C4.3, rad-54.L, gon-4, gsox-1, bmk-1, smgl-2, cpb-3, meg-4, htp-3, sun-1, ythc-2, puf-8, scc-1, F46B6.5, syp-5, lotr-1,
hpo-40, mut-7, ztf-20, aspm-1, rod-1, smc-6, deps-1, rmh-1, hrde-1, H31G24.3, mel-28, athp-2, zif-1, rga-3, cbd-1, K09E3.7, hsr-9, cdt-2, pgap-1, C17G10.1, mre-11, ect-2, zim-3, wrn-1, rcor-1,
trcs-2, brf-1, pold-1, glp-1, T24D1.2, nasp-2, rif-1.1, C30G12.6, plk-1, hira-1, H04D03.2, Y24F12A.1, wago-1, F33E11.3, C50E3.5, ima-2, sin-3, T26A5.2, orc-1, dnsn-1, xnd-1, lex-1, msh-2, spd-2, cec-10,
ubr-5, pole-1, C08F8.3, F26G1.1, dscc-1, gla-3, D1044.6, chs-1, polq-1, klp-19, mbtr-1, K11H3.4, drsh-1, usip-1, ulp-1, sumv-1, emb-5, ani-1, R119.1, lin-54, set-24, herd-1, npp-6, glh-3, C50F2.2,
R07B7.2, Y43E12A.3, mcm-2, heri-1, drp-1, ints-7, hcp-4, dut-1, npp-15, met-2, klc-1, icp-1, rev-3, ifet-1, srgp-1, snpc-4, C50B6.3, clk-2, C28A5.1, npp-10, memi-1, exo-3, cyk-4, F40F8.11, C49F5.6,
rnp-8, ntl-2.2, memi-2, cdc-25.1, hcp-2, oops-1, npp-3, R09A8.2, hcp-6, K12D12.5, pid-5, isw-1, gon-14, efl-1, athp-1, F56C9.6, cku-70, sep-1, usp-48, nos-1, him-1, apc-1, dna-2, ints-2, crml-1
